# mitotic chromosome condensation

Organism: Homo sapiens
Source: Gene Ontology annotations
Aspect: biological process
Evidence codes: IBA biological aspect of ancestor; IDA direct assay; IEA electronic annotation; IEP expression pattern; IMP mutant phenotype; ISS sequence or structural similarity; NAS non-traceable author statement; TAS traceable author statement

The cell cycle process in which chromatin structure is compacted prior to and during mitosis in eukaryotic cells.

Genes annotated directly (17):
- AKAP8 (A-kinase anchoring protein 8): involved in, IBA
- AKAP8L (A-kinase anchoring protein 8 like): involved in, IMP PMID:11034899; IBA
- CHMP1A (charged multivesicular body protein 1A): acts upstream of or within, IDA PMID:11559747
- KMT5A (lysine methyltransferase 5A): involved in, TAS
- NCAPD2 (non-SMC condensin I complex subunit D2): involved in, NAS PMID:10958694; IDA PMID:11136719; IMP PMID:27737959; IEA; 1 more
- NCAPD3 (non-SMC condensin II complex subunit D3): involved in, IDA PMID:14532007; IMP PMID:27737959; IEA; IBA
- NCAPG (non-SMC condensin I complex subunit G): involved in, NAS PMID:10910072; IDA PMID:11136719; IEA; IBA
- NCAPG2 (non-SMC condensin II complex subunit G2): involved in, IEA
- NCAPH (non-SMC condensin I complex subunit H): involved in, IDA PMID:11136719; IDA PMID:11694586; IMP PMID:27737959; IEA; 1 more
- NCAPH2 (non-SMC condensin II complex subunit H2): involved in, ISS
- NUSAP1 (nucleolar and spindle associated protein 1): acts upstream of or within, IDA PMID:12963707 | involved in, IBA
- PHF13 (PHD finger protein 13): involved in, IMP PMID:19638409; IBA
- PLK1 (polo like kinase 1): involved in, TAS
- SMC2 (structural maintenance of chromosomes 2): involved in, IDA PMID:11136719; TAS PMID:9789013; IBA; IEA
- SMC4 (structural maintenance of chromosomes 4): involved in, IDA PMID:11136719; IBA; IEA
- TENT4A (terminal nucleotidyltransferase 4A): involved in, NAS PMID:10066793
- TTN (titin): involved in, IEP PMID:9548712

Shown not to apply (1):
- H2BW1 (H2B.W histone 1): involved in, IDA PMID:16449661

Identifier: GO:0007076
Parent terms: is a chromosome condensation; is a mitotic cell cycle process; part of mitotic sister chromatid segregation
